sulfate assimilation
Candida dubliniensis CD36, Gene Ontology annotations

The pathways by which inorganic sulfate is processed and incorporated into sulfated compounds.

Identifier: GO:0000103
Synonyms: sulphate assimilation
Parent terms: is a sulfur compound metabolic process
Aspect: biological process
Evidence codes: IEA electronic annotation

Genes annotated directly: acts upstream of or within, IEA (6):
MET3, CD36_17440, MET14, CD36_17710, TRX1, HAL21
